# donepezil

Organism: Homo sapiens
Source: DSigDB
Evidence: text mining of abstracts

Genes named with it (12):
- AATF (apoptosis antagonizing transcription factor): PMID 22829268, 21309696, 23838422, 21199965, 22705881, 23372236
- ACHE (acetylcholinesterase (Yt blood group)): PMID 20196555, 23279148, 21931653, 20422942, 21130801, 22915447
- APP (amyloid beta precursor protein): PMID 23789219, 22191061, 22681961, 22715734, 22333201, 22333201
- BDNF-AS (BDNF antisense RNA): PMID 23653426, 24290367, 22305339, 23673233, 23079229, 24622829
- CASP3 (caspase 3): PMID 23270239, 24401551, 24063215, 23298615, 24269024, 21613753
- CYP2C8 (cytochrome P450 family 2 subfamily C member 8): PMID 24107805, 22986607, 20859244, 23950644, 22465999, 24433464
- CYREN (cell cycle regulator of NHEJ): PMID 21714757, 22245641, 20658795, 24315979, 24341070
- DDR2 (discoidin domain receptor tyrosine kinase 2): PMID 21356230, 22070409, 22288409, 22467182, 20406225, 22021174
- MTR (5-methyltetrahydrofolate-homocysteine methyltransferase): PMID 20635110, 21519001, 22217618, 21864069, 21975787, 23180174
- SH2D3C (SH2 domain containing 3C): PMID 21419082, 20803480, 22305339, 22314316, 23023803, 22114680
- SLC25A20 (solute carrier family 25 member 20): PMID 20065136, 21113452, 22803433, 21968642, 22681961, 22715734
- TAS2R62P (taste 2 receptor member 62, pseudogene): PMID 22710911, 24642166, 22097209, 21621296, 21621296, 23596795
